# Charcot-Marie-Tooth disease type 1D

Organism: Homo sapiens
Source: GenCC gene-disease validity submissions

Genes (1):
- EGR2 (early growth response 2): strong (autosomal dominant, Ambry Genetics); strong (autosomal dominant, Labcorp Genetics (formerly Invitae)) PMID:9537424 PMID:10369870; supportive (autosomal dominant, Orphanet) PMID:20301384

Identifier: MONDO:0011890
